Organism: Homo sapiens
Source: Harmonizome dataset HMDB Metabolites of Enzymes
Set type: metabolite
Association: protein-metabolite associations by manual literature curation
Measurement: association by literature curation

Genes (34):
- APOA1 (apolipoprotein A1)
- APOA4 (apolipoprotein A4)
- APOA5 (apolipoprotein A5)
- APOB (apolipoprotein B)
- APOC3 (apolipoprotein C3)
- APOE (apolipoprotein E)
- CD36 (CD36 molecule (CD36 blood group))
- CEL (carboxyl ester lipase)
- CES1 (carboxylesterase 1)
- CETP (cholesteryl ester transfer protein)
- CPT1A (carnitine palmitoyltransferase 1A)
- CPT1B (carnitine palmitoyltransferase 1B)
- CPT2 (carnitine palmitoyltransferase 2)
- DGAT1 (diacylglycerol O-acyltransferase 1)
- DGAT2 (diacylglycerol O-acyltransferase 2)
- LIPA (lipase A, lysosomal acid type)
- LIPC (lipase C, hepatic type)
- LIPE (lipase E, hormone sensitive type)
- LIPF (lipase F, gastric type)
- LIPG (lipase G, endothelial type)
- LPL (lipoprotein lipase)
- MGLL (monoglyceride lipase)
- MOGAT1 (monoacylglycerol O-acyltransferase 1)
- MOGAT2 (monoacylglycerol O-acyltransferase 2)
- MOGAT3 (monoacylglycerol O-acyltransferase 3)
- MTTP (microsomal triglyceride transfer protein)
- P4HB (prolyl 4-hydroxylase subunit beta)
- PLB1 (phospholipase B1)
- PNLIP (pancreatic lipase)
- PNLIPRP1 (pancreatic lipase related protein 1)
- PNLIPRP2 (pancreatic lipase related protein 2 (gene/pseudogene))
- PNPLA3 (patatin like domain 3, 1-acylglycerol-3-phosphate O-acyltransferase)
- PNPLA4 (patatin like domain 4, phospholipase and triacylglycerol lipase)
- SLC27A1 (solute carrier family 27 member 1)

Gene set: TG(20:2n6/20:5(5Z,8Z,11Z,14Z,17Z)/22:4(7Z,10Z,13Z,16Z))
Link: http://www.hmdb.ca/metabolites/HMDB53606
